Organism: Rattus norvegicus
Source: Gene Ontology annotations
Aspect: biological process
Evidence codes: IBA biological aspect of ancestor; IDA direct assay; IEA electronic annotation; IMP mutant phenotype; ISO sequence orthology; ISS sequence or structural similarity

Genes annotated directly (27):
- Cckbr (cholecystokinin B receptor): involved in, IMP PMID:19386755
- Ccl2 (C-C motif chemokine ligand 2): involved in, IDA PMID:18584881
- Dlg4 (discs large MAGUK scaffold protein 4): involved in, IDA PMID:12930820; IEA; ISO
- Efnb3 (ephrin B3): involved in, IMP PMID:17626212
- Fmr1 (fragile X messenger ribonucleoprotein 1): involved in, IMP PMID:28894415; IEA
- Gip (gastric inhibitory polypeptide): involved in, IDA PMID:18234983
- Gria1 (glutamate ionotropic receptor AMPA type subunit 1): involved in, IMP PMID:11348590
- Gria2 (glutamate ionotropic receptor AMPA type subunit 2): involved in, IMP PMID:11348590
- Grik2 (glutamate ionotropic receptor kainate type subunit 2): involved in, IEA; ISO
- Hnrnpk (heterogeneous nuclear ribonucleoprotein K): involved in, IMP PMID:24990929
- Iqsec2 (IQ motif and Sec7 domain ArfGEF 2): involved in, IEA; ISO
- Kctd13 (potassium channel tetramerization domain containing 13): involved in, ISO
- Kiss1 (KiSS-1 metastasis-suppressor): involved in, IDA PMID:16222076
- Kiss1r (KISS1 receptor): involved in, IMP PMID:16222076
- Lgi1 (leucine-rich, glioma inactivated 1): involved in, IDA PMID:16990550; IEA; ISO
- Nmu (neuromedin U): involved in, IMP PMID:15297576; IBA
- Oxt (oxytocin/neurophysin I prepropeptide): involved in, IDA PMID:17314286
- Prkcz (protein kinase C, zeta): involved in, IMP PMID:15728837
- Ptk2 (protein tyrosine kinase 2): involved in, IMP PMID:12764094
- Retn (resistin): involved in, IDA PMID:22702339
- S100b (S100 calcium binding protein B): involved in, IMP PMID:12428274
- Slc1a3 (solute carrier family 1 member 3): acts upstream of or within, ISO
- Snca (synuclein alpha): acts upstream of or within, ISO
- Sorcs3 (sortilin-related VPS10 domain containing receptor 3): involved in, IEA; ISO
- Syde1 (synapse defective Rho GTPase activating protein 1): acts upstream of or within, ISO
- Syt1 (synaptotagmin 1): involved in, ISS (occurs in hippocampal pyramidal neuron); IEA; ISO
- Tnf (tumor necrosis factor): involved in, IMP PMID:11910117; ISO

Genes annotated directly: involved in, IEA (5):
Gria4, Crhr1, Grin2b, Snap25, Ntrk2

Further genes annotated to more specific terms (262):
Mir30a, Shisa7, Grik1, Mir101a, Mir125a, Mir9-2, Hdac6, Slc1a1, Lrrtm2, Mir25, ENSRNOG00000067105, Grin2c, Ror2, Mir128-1, Creb1, Prkce, Mir151, Mir153, Mir484, Mir127, Stau1, Cacng5, Lrrtm1, Mir181b2, Sphk1,
Unc13a, Grin1, Dnm1l, Mir181b1, Mir138-1, Chrna7, Mir181d, Zdhhc12, Mir125b1, Mir30c2, Plk2, Ephb2, Mir411, Mir106a, Mecp2, Mir551b, Mirlet7f-1os, Tac1, Chrnb2, Mir195, Mir337, Slc8a2, Zdhhc3, Mirlet7c-1, Rasgrf2,
Prrt1, Pde9a, Gpr158, Mme, Crtc1, Glul, Lama2, Mir148b, Baiap3, Ptk2b, Cacng4, Mir770, Mir23b, Mir383, Dbi, Mir137, Mirlet7f2, Ca2, Chrd, Slc24a2, Caln1, Mir17, Uts2, Eif2ak4, Mir29b-3,
Mir19b2, Mir138-2, Mir29b1, Mir129-1, Mir181c, Vamp2, Rims1, Mir181a-1, Mir218-2, Egfr, Mirlet7a1, Mir425, Mir130a, Mir19a, Ccr2, Bglap, Mir30c1, Arrb2, Cacng8, Mir541, Mir19b1, Grin2a, Stxbp1, Mir92b, Shank3,
Mir667, Crh, Ckap5, Mir187, Mir7b, Grip1, Prkcg, Akap5, Serpine2, Mir28, Slc4a8, Mirlet7f-1, Cacna1b, Nrxn1, Mir98, Mirlet7i, Mir100, Dtnbp1, Mir132, Slc8a3, Nalcn, Crhr2, Itpr3, Kmo, Mir7-2,
Gfap, Mir221, Ptgs2, Slitrk4, Mir101-2, Mir29a, Htr6, Braf, Mir342, Cacng2, Adra1a, Mir20a, Hap1, Mir92a1, Musk, Mir126a, Htr2c, Mir487b, Mir30e, Stx1b, Mir191, Tshz3, Stx4, Adora2a, Mir218-1,
Lgmn, Nlgn1, Adora1, Erbb4, Mir125b2, Mir760, Ca7, Nfatc4, Mir22, Mir106b, Mir222, Mir24-2, Mir181a2, Shank2, Cacng7, Ntrk1, Gria3, Mir7-1, Mir211, Nr3c1, Cpeb3, Ptger2, Adrb1, Mir26b, Nlgn2,
Htr7, Rgs14, Egr1, Drd1, Pten, Mpp2, Zdhhc2, Slc24a1, Mir345, Mir93, App, Ngfr, Stx3, Reln, Camk2b, Adcy8, Mir382, Ppp3ca, Mir150, Syt12, Pink1, Hmgcr, Mir652, Nlgn3, Mir433,
Rapsn, Nog, Mir328, Mir330, Ptpn5, Mir134, Mir500, Flot1, Mir129-2, Nps, Snap47, Enpp1, Adcy1, Drd2, Tacr1, Mir9-1, Grin2d, Gper1, Mir30d, Mir29b2, Mir9-3, Mir30b, Mir421, Tacr2, Mir23a,
Mir26a1, Slc18a3, Slc7a10, Tnr, Mir320a, Sqstm1, Igsf11, Nrgn, Stx1a, Kif5b, Mirlet7d, Mir204, Nf1, Rab3gap1, Cacng3, Mirlet7c-2, Mir301b, Mir92a2, Ager, Micu3, Nos1, Ifng, Mir381, Adcyap1, Mir128-2,
Mapk1, Ptn, Oxtr, Nptn, Mir145, Large1, Mir24-1, Mir324, Mir99a, Mir410, Prkar1b, Nr2e1

GO term: positive regulation of synaptic transmission
Any process that activates or increases the frequency, rate or extent of synaptic transmission, the process of communication from a neuron to a target (neuron, muscle, or secretory cell) across a synapse.
Identifier: GO:0050806
Synonyms: up regulation of synaptic transmission; up-regulation of synaptic transmission; upregulation of synaptic transmission
Parent terms: is a positive regulation of cell communication; is a positive regulation of signaling; is a modulation of chemical synaptic transmission
Regulates: positively regulates chemical synaptic transmission
Child terms with annotated genes: positive regulation of neurotransmitter secretion (27); positive regulation of synaptic transmission, cholinergic (13); positive regulation of synaptic transmission, dopaminergic (4); positive regulation of synaptic transmission, GABAergic (20); positive regulation of synaptic transmission, glutamatergic (45); positive regulation of synaptic transmission, glycinergic (1); long-term synaptic potentiation (181); positive regulation of neuromuscular synaptic transmission (2); positive regulation of long-term synaptic potentiation (32); negative regulation of long-term synaptic depression (4)
